Stromal cell, Bone
Mus musculus, CellMarker 2.0

Cell Ontology: CL:0000499
Papers: Endothelium-derived stromal cells contribute to hematopoietic bone marrow niche formation. Cell stem cell 2021 (PMID 33561425)
Tissue: Bone
Condition: normal

Marker genes (5):
- Col1a1 (collagen, type I, alpha 1): experiment (PMID 33561425)
- Cspg4 (chondroitin sulfate proteoglycan 4): experiment (PMID 33561425)
- Fap (fibroblast activation protein): experiment (PMID 33561425)
- Pdgfra (platelet derived growth factor receptor, alpha polypeptide): experiment (PMID 33561425)
- Prrx1 (paired related homeobox 1): experiment (PMID 33561425)
